Organism: Drosophila melanogaster
Source: Alliance of Genome Resources disease annotations
Evidence codes: IEA electronic annotation

Associated genes (1):
- Ostgamma (Oligosaccharide transferase gamma subunit): implicated via orthology, IEA based on TUSC3 (Hsa)

Disease: autosomal recessive intellectual developmental disorder 7
An autosomal recessive intellectual developmental disorder that has material basis in homozygous mutation in the TUSC3 gene on chromosome 8p22.
Identifier: DOID:0081183
Synonyms: intellectual developmental disorder 22; INTELLECTUAL DISABILITY, AUTOSOMAL RECESSIVE 7; mental retardation, autosomal recessive 22; mental retardation, autosomal recessive 7; MRT22; MRT7
Parent terms: is a autosomal recessive intellectual developmental disorder
